Organism: Homo sapiens
Source: Enrichr library lncHUB lncRNA Co-Expression
Set type: genes whose expression correlates most with the named gene across public RNA-seq samples
Resource: https://amp.pharm.mssm.edu/lnchub/

Genes (100):
AIM2, APOBEC3D, APOBEC3G, APOBEC3H, APOL3, CALHM6, CCL4, CCL5, CCR5, CD2, CD274, CD48, CD6, CD7, CD8A, CRTAM, CTLA4, CXCL10, CXCL11, CXCL9, CXCR3, CXCR6, CYTIP, DEF6, DOK2,
EPSTI1, ETV7, FASLG, FCRL6, FLT3LG, GBP1, GBP2, GBP4, GBP5, GPR171, GZMA, GZMB, GZMH, GZMM, HCST, HLA-DQA1, HLA-F, ICOS, IDO1, IFI30, IFNG, IGFLR1, IL12RB1, IL15RA, IL18RAP,
IL21, IL2RB, IL2RG, IRF1, ITGAE, ITK, KIR2DL4, KLRB1, KLRC4-KLRK1, KLRD1, KLRK1, LAG3, LAP3, LAX1, LCP2, LY9, NKG7, NLRC5, P2RY10, PDCD1, PRF1, PSMB10, PSMB8, PSMB9, PSME1,
PSME2, PYHIN1, RASAL3, SAMD3, SH2D2A, SIRPG, SLA, SLA2, SLAMF6, SLAMF7, SLAMF8, SLFN12L, STAT1, TAP1, TAP2, TBX21, TIGIT, TYMP, UBASH3A, UBE2L6, WARS1, XCL2, ZBP1, ZNF683, ZNF80

Gene list: LINC02446
